Organism: Rattus norvegicus
Source: Rat Genome Database disease ontology annotations
Evidence codes: ISO sequence orthology

Genes annotated directly (1):
- Ocln (occludin): ISO from OMIM; ISO from ClinVar PMID:18414213

Disease: pseudo-TORCH syndrome 1
A syndrome that is characterized by congenital microcephaly, intracranial calcifications, severe developmental delay, simplified gyration and polymicrogyria that has material basis in homozygous or compound heterozygous mutation in the OCLN gene on chromosome 5q13.2.
Identifier: DOID:0050656
Synonyms: band-like calcification with simplified gyration and polymicrogyria; Baraitser-Brett-Piesowicz syndrome; Baraitser-Reardon syndrome; bilateral band-like calcification with polymicrogyria; BLC-PMG; BLCPMG
Parent terms: is a autosomal recessive disease; is a microcephaly; is a Pseudo-TORCH Syndrome
